# bHLH10 binding targets

Organism: Arabidopsis thaliana
Source: Plant Cistrome DAP-seq (O'Malley et al. 2016)
Assay: DAP-seq on native, methylated leaf genomic DNA
Peaks: 976
Target rule: peak summit from 1,000 bp upstream to 200 bp downstream of the gene start

Genes with a peak near their start (425):
ABCB1 ABCB9 ABCG5 ABCI21 ABR1 ACD1-LIKE ADK1 ADS2 AGL14 AGP18 ALMT9 ARF18 ARIA ASHR2 AT1G01230 AT1G02330 AT1G04200 AT1G04430 AT1G04670 AT1G04684 AT1G05860 AT1G08165 AT1G08870 AT1G08890 AT1G11550
AT1G11560 AT1G13350 AT1G13930 AT1G14590 AT1G15825 AT1G15830 AT1G16840 AT1G19960 AT1G21790 AT1G22065 AT1G24600 AT1G25320 AT1G26640 AT1G26650 AT1G27210 AT1G29470 AT1G29720 AT1G30800 AT1G31240 AT1G32290 AT1G36150 AT1G49280 AT1G49390 AT1G50450 AT1G51410
AT1G52100 AT1G55365 AT1G60525 AT1G63820 AT1G63830 AT1G64490 AT1G68568 AT1G71420 AT1G71430 AT1G72170 AT1G73750 AT1G74370 AT1G76185 AT1G77680 AT1G77880 AT1G78070 AT1G79030 AT1G79290 AT1G79300 AT1G79660 AT2G01021 AT2G01023 AT2G01680 AT2G04280 AT2G05590
AT2G13960 AT2G14045 AT2G19630 AT2G20635 AT2G20780 AT2G20784 AT2G22280 AT2G22900 AT2G24560 AT2G24615 AT2G24780 AT2G25130 AT2G25760 AT2G33550 AT2G33690 AT2G34300 AT2G34970 AT2G36130 AT2G37200 AT2G37980 AT2G38870 AT2G40116 AT2G40200 AT2G41800 AT2G41870
AT2G42270 AT2G42320 AT2G42425 AT2G42520 AT2G42550 AT2G43140 AT2G43580 AT2G45126 AT2G45161 AT2G46520 AT2G46535 AT2G47610 AT3G01810 AT3G01930 AT3G02740 AT3G03280 AT3G03890 AT3G04040 AT3G04890 AT3G05130 AT3G05510 AT3G09540 AT3G09550 AT3G09980 AT3G10810
AT3G11591 AT3G13500 AT3G13840 AT3G14890 AT3G15480 AT3G17400 AT3G18310 AT3G19370 AT3G19630 AT3G24190 AT3G24600 AT3G24840 AT3G26470 AT3G26950 AT3G27120 AT3G27130 AT3G28330 AT3G29240 AT3G41761 AT3G42148 AT3G42150 AT3G43220 AT3G44140 AT3G44798 AT3G44950
AT3G44970 AT3G46990 AT3G48460 AT3G49230 AT3G50140 AT3G50682 AT3G52285 AT3G55350 AT3G55680 AT3G55840 AT3G57540 AT3G57780 AT3G59052 AT3G60410 AT3G60897 AT3G61826 AT3G61827 AT3G61829 AT3G62620 AT4G01400 AT4G01410 AT4G03480 AT4G03610 AT4G07965 AT4G09580
AT4G10030 AT4G10112 AT4G10130 AT4G10140 AT4G10270 AT4G11876 AT4G13110 AT4G14530 AT4G16970 AT4G16980 AT4G17260 AT4G18030 AT4G19410 AT4G20030 AT4G20840 AT4G21740 AT4G22290 AT4G23520 AT4G24160 AT4G25660 AT4G28550 AT4G31830 AT4G33060 AT4G34090 AT4G34480
AT4G36510 AT4G38401 AT4G38405 AT4G38410 AT4G39838 AT5G01480 AT5G01670 AT5G01970 AT5G02450 AT5G03030 AT5G03660 AT5G04170 AT5G05550 AT5G08200 AT5G09540 AT5G11416 AT5G13030 AT5G15581 AT5G17830 AT5G20160 AT5G35960 AT5G38720 AT5G38730 AT5G39940 AT5G40310
AT5G40540 AT5G41450 AT5G42570 AT5G46640 AT5G47570 AT5G49110 AT5G52550 AT5G52552 AT5G53260 AT5G54850 AT5G54855 AT5G54970 AT5G55505 AT5G55508 AT5G55855 AT5G58100 AT5G58530 AT5G59760 AT5G61412 AT5G61890 AT5G63410 AT5G65860 ATG8E ATK2 ATRER1C1
AXS2 BGAL3 BGLU3 BSK10 BSK7 BT3 BUBR1 CAK4 CAM4 CAT5 CDC48C CDI CER9 CESA1 CESA2 CINV1 CLE14 COB COL3 COR15A COR413-PM1 COR47 CSI1 cycp3;1 CYP71B10
CYP96A5 DEAR2 DEAR3 DPA4 DRT102 EDA3 EDA30 EMB2730 EMB2771 EMB3103 EML3 ENODL14 ERD10 ERD3 ERF11 EXLA2 EXPA12 EXPB3 FBW2 FLA15 FLA16 FRI FUT8 G6PD5 GALS1
GATA7 GATL3 GDI GH3.1 GH9A1 GH9B18 GH9B8 GH9C3 GIK GolS3 GOS12 GT18 GulLO1 HAL3A HMT-1 HPR3 HSFA3 HTA12 HVA22E IQD3 JAZ3 KEA2 LBA1 LBD9 LGT9
LHCB6 LRS1 LTI78 MAK10 MAPKKK14 MCT2 MGT4 MIR168b MIR398a MORF1 MPK20 MSR1 MSR2 MTHFR1 MTHFR2 MTO1 MTO3 MUR3 MYB25 NCRK NDF5 NDL2 NEK3 Nek7 NF-YA10
NF-YB3 NG1 NP3 NRAMP2 NRP1 NRS/ER OEP16-1 OPR1 OPT4 OVA5 P58IPK PAD2 PAO3 PAP25 PAP9 PDC3 PDV1 PERK7 PGPS2 PHT4;3 PIA1 PIRL8 PME38 POM1 PPa4
PRP4 PUB45 PYL7 RABH1d RAD23A RAD23B RAD9 RALFL24 RAP2.10 RAP2.6 RAS1 RBL3 RDUF2 RHA1 RKP RLK902 RNS1 ROC3 ROF1 RPE RSZ22 RTNLB13 SAP7 SERAT1;1 sks15
sks5 SKS6 SLK1 SPL1 SPL12 SPPL5 SRF8 SUT2 SUVR4 TAF12 TAP38 TBL2 TBL23 TOP3A TPR3 TRM4 TRXF1 U2.2 UBL5 UBP1A UDG4 USP UVI4 XIB XXT5

Family: bHLH
GEO sample: GSM1925753
